Organism: Homo sapiens
Source: Enrichr library DepMap WG CRISPR Screens Sanger CellLines 2019
Set type: genes whose CRISPR knockout reduces the fitness of a cancer cell line
Resource: https://depmap.org/

Genes (419):
ACIN1, ACO1, ACTB, ACTR1A, ACTR3, ACTR8, ADAM32, ADAM33, ADAR, ADH5, AGAP6, ALDH9A1, ALG5, AMY1B, AMY2B, ANGPTL5, ANKRD11, ANKRD52, AOAH, AP3B1, APC, APEX2, ARFRP1, ARHGEF5, ARPC2,
ARPC3, ASCC3, ATL2, ATP5PB, ATP6AP1L, ATXN2L, ATXN7L3, AUP1, AVPR1A, AZGP1, BAP1, BARD1, BLTP2, BORA, BRAP, BRCA1, BTBD7, BTF3, BUD13, C7orf25, CAMLG, CAPRIN1, CCAR1, CCDC174, CCDC86,
CCNI, CCNYL1, CD2BP2, CD3D, CDK12, CDK2, CDK6, CDS2, CELSR2, CENPO, CEP192, CEP350, CEP85, CFDP1, CHMP5, CNEP1R1, COG1, COG3, COX19, CPD, CREB1, CRIP3, CRK, CRLS1, CTAG1B,
CTAGE9, CTDNEP1, CTU1, CUL2, CYTH1, DCP2, DCTN1, DCTN4, DDI2, DDX51, DEFB106B, DERL1, DHX33, DIAPH3, DICER1, DMRTC1, DMRTC2, DNAJC19, DNAJC9, DNMT1, DROSHA, DYDC1, DYM, E2F3, E2F6,
EAPP, EDC4, EEF2KMT, EIF1AY, EIF4G2, EP400, ERGIC2, EXTL3, F8A3, FAF2, FAM168A, FAM204A, FAM50A, FAM86C1P, FANCD2, FANCI, FBXO11, FECH, FERMT2, FFAR4, FNDC3B, FNTB, FOSL1, FOXC2, FTH1,
FUBP1, GAB1, GAPDH, GET3, GNA12, GPATCH1, GPHRA, GPHRB, GPX4, GTF2H2, GTF2IRD2B, GYPE, H2AC11, H2AC7, H2BC26, H2BC5, HBS1L, HEATR6, HGS, HNRNPA1, HNRNPCL1, HNRNPF, HNRNPM, HPR, HSD17B12,
HSP90AA1, HSP90B1, HYOU1, IFT81, IGLON5, IL9R, INTS10, INTS12, INTS13, INTS15, INTS5, ISY1-RAB43, ITGAV, ITGB5, JAG1, JDP2, JTB, KANSL1, KAT5, KATNB1, KCNJ9, KDM2A, KDM5C, KDM8, KGD4,
KIF15, KIF18B, KIF20A, KIF2C, KIFBP, KLF16, KLRC4, KRT81, KRTAP4-12, KRTAP4-4, KRTAP4-8, KRTAP5-8, LARP6, LCE2B, LCE5A, LENG1, LIAS, LIN28B, LPAR1, LSM12, MAGEA2, MAPK1, MAPRE1, MARK2, MAST1,
MATR3, MBTD1, MBTPS1, MBTPS2, MCL1, MDGA2, MDM2, MEAF6, MED26, MET, MIA2, MIS18BP1, MMS19, MOB4, MOCS3, MON2, MPHOSPH6, MRGBP, MRPL30, MRPL45, MYH9, MYL12A, NBAS, NCF1, NELFA,
NFE2L1, NFYA, NFYB, NGLY1, NHLRC2, NOC3L, NOC4L, NOL11, NOLC1, NOP2, NOP9, NSMCE2, NSMCE3, NUMA1, OCM, ODF1, OIP5, OSBP, PA2G4, PAK2, PARN, PARP11, PARVA, PAXBP1, PCYOX1L,
PDC, PDCD2, PDCD5, PDCL, PDCL3, PDGFRA, PDGFRB, PDS5A, PELO, PFDN1, PFDN5, PHF10, PI4KA, PI4KB, PIK3C3, PIK3CA, PIK3R4, PIKFYVE, PKN2, PNISR, PNPLA8, POLQ, POT1, POTED, POTEE,
POTEG, PPAN-P2RY11, PPIE, PPP1CA, PPP2R2A, PPP2R3C, PPP4R2, PRDX2, PRDX3, PRKAR1A, PRKRA, PRKRIP1, PRP4K, PSMC5, PSMD8, PSMG2, PTK2, RAB1A, RAB1B, RAB2A, RABGEF1, RAD52, RANBP3, RAPGEF1, RBSN,
REST, RGPD1, RHOA, RIC8A, RICTOR, RNASEK, RNF103-CHMP3, RNF25, RNF4, RPL10, RPN1, RPN2, RPP25L, RRAGA, RSAD1, RSPH9, RSRC2, RSU1, SAR1A, SART1, SASS6, SCARF1, SEC16A, SEC62, SEC63,
SEL1L, SEPHS1, SETD2, SFSWAP, SH3BP5L, SHLD2, SHOC2, SKA3, SLC25A33, SLC25A5, SLF2, SLX4, SNRNP48, SOFU1, SPRR1B, SRCIN1, SRF, SRP72, STIL, STK11, STX5, SUGT1, SUPT3H, SURF4, TAF2,
TAS2R46, TAX1BP3, TBC1D10B, TBP, TCERG1, TEAD1, TEKT4, TFAM, TFDP1, TIMM23, TLN1, TM9SF3, TMED2, TNP1, TOMM20, TPRKB, TRAPPC13, TRIM48, TRIP13, TSEN34, TUBB4B, TUT7, UBA5, UBA6, UBE2G2,
UBE2S, UBE2T, UFC1, UFL1, UFM1, USP36, USP7, USP8, VBP1, VCL, VCX, VCX2, VHL, VPS26A, VPS35, VPS37A, VPS52, VPS54, VRK1, WAC, WAPL, WDR46, WDR7, WDR74, WNK1,
WWTR1, XRCC2, YWHAE, YY1, ZBED11, ZC3H13, ZCRB1, ZEB2, ZFR, ZMAT2, ZNF404, ZNF532, ZNF559, ZNF674, ZNF69, ZNF813, ZNFX1, ZNHIT6, ZRANB2

Set: DK-MG
